Organism: Homo sapiens
Source: Enrichr library BioCarta 2016
Set type: genes taking part in a curated pathway
Resource: http://cgap.nci.nih.gov/Pathways/BioCarta_Pathways

Genes (9):
NFKBIA, TRAF6, CD40, TRAF3, TNFAIP3, CD40LG, MAP4K4, RELA, MAP3K1

Set: CD40L Signaling Pathway Homo sapiens h cd40Pathway
